Relations of Homo sapiens H4C13 in curated interaction databases, through Pathway Commons (part 2 of 3)

H4C13 interacts with HIRIP3 (BioGRID) [PMID 22863883, 30804502]; HJURP (IntAct/BioGRID) [PMID 19410544, 20080577, 21478274, 33961781]; HLA-A (BIND) [PMID 15688035]; HLTF (BioGRID) [PMID 27248496, 30804502]; HMBOX1 (BioGRID) [PMID 30804502]; HMG20A (BioGRID) [PMID 27248496, 30804502]; HMG20B (BioGRID) [PMID 30804502]; HMGA1 (IntAct/BioGRID) [PMID 30021884, 30804502, 35271311]; HMGA2 (BioGRID) [PMID 36835656]; HMGB1 (IntAct/BioGRID) [PMID 29721183, 30804502]; HMGB2 (BioGRID) [PMID 27248496]; HMGN1 (BIND/BioGRID) [PMID 15345777, 30804502]; HMGN2 (IntAct/BioGRID) [PMID 30021884, 30804502]; HMGN3 (BioGRID) [PMID 30804502]; HMGN4 (BioGRID) [PMID 30804502, 33961781]; HMGN5 (BioGRID) [PMID 30804502, 35271311]; HMGXB4 (BioGRID) [PMID 30804502]; HNRNPA0 (BioGRID) [PMID 27248496, 30804502]; HNRNPA1 (BioGRID) [PMID 30804502]; HNRNPA2B1 (BioGRID) [PMID 27248496, 30804502]; HNRNPA3 (IntAct/BioGRID) [PMID 24502978, 27248496, 30804502]; HNRNPAB (BioGRID) [PMID 27248496, 30804502]; HNRNPC (BioGRID) [PMID 27248496, 30804502]; HNRNPCL2 (IntAct) [PMID 24502978]; HNRNPD (BioGRID) [PMID 26318153, 27248496, 30804502].
H4C13 interacts with HNRNPDL (BioGRID) [PMID 30804502]; HNRNPF (BioGRID) [PMID 30804502]; HNRNPH1 (IntAct/BioGRID) [PMID 24502978, 30804502]; HNRNPH2 (BioGRID) [PMID 30804502]; HNRNPH3 (BioGRID) [PMID 30804502]; HNRNPK (BioGRID) [PMID 30804502]; HNRNPL (BioGRID) [PMID 30804502]; HNRNPM (BioGRID) [PMID 30804502]; HNRNPR (BioGRID) [PMID 30804502, 35831314]; HNRNPU (IntAct/BioGRID) [PMID 24502978, 30804502]; HNRNPUL1 (BioGRID) [PMID 27248496, 30804502]; HNRNPUL2-BSCL2 (BioGRID) [PMID 30804502]; HOMEZ (BioGRID) [PMID 30804502]; HOXA10 (BioGRID) [PMID 30804502]; HOXA11 (BioGRID) [PMID 30804502]; HOXA3 (BioGRID) [PMID 30804502]; HOXC10 (BIND/BioGRID) [PMID 15616580, 30804502]; HOXC11 (BioGRID) [PMID 30804502]; HOXC8 (BIND) [PMID 15616580]; HOXC9 (BioGRID) [PMID 30804502]; HOXD9 (BioGRID) [PMID 30804502]; HP1BP3 (BioGRID) [PMID 30804502]; HPF1 (BioGRID) [PMID 27067600]; HSF1 (BioGRID) [PMID 36339263]; HSP90B1 (BioGRID) [PMID 27248496].
H4C13 interacts with HSPA1A (BioGRID) [PMID 27248496, 30804502]; HSPA1B (BioGRID) [PMID 27248496, 30804502]; HSPA4L (BioGRID) [PMID 27248496]; HSPA5 (BioGRID) [PMID 30804502, 35831314, 36042349]; HSPA6 (BioGRID) [PMID 30804502]; HSPA7 (IntAct/BioGRID) [PMID 27248496, 30021884, 30804502]; HSPA8 (BioGRID) [PMID 27248496, 30804502, 32687490]; HSPA9 (BioGRID) [PMID 30804502]; HSPB1 (BioGRID) [PMID 30804502]; HSPD1 (BioGRID) [PMID 30804502]; HSPH1 (BioGRID) [PMID 22863883, 27248496]; HTATSF1 (BioGRID) [PMID 30804502]; HTT (IntAct) [PMID 32814053]; HULC (BioGRID) [PMID 32572027]; IARS1 (BioGRID) [PMID 27248496]; IFI16 (BioGRID) [PMID 30804502]; IFI6 (BIND) [PMID 15502823]; IFNAR1 (BIND) [PMID 15345777]; IFNGR2 (BIND) [PMID 15345777]; IGFBP3 (BioGRID) [PMID 30725116]; IGFBP6 (BIND) [PMID 15616580]; IGSF3 (IntAct/BioGRID) [PMID 30021884]; IK (BioGRID) [PMID 30804502]; IKBIP (BioGRID) [PMID 30804502]; IL10RB (BIND) [PMID 15345777].
H4C13 interacts with IL12B (IntAct) [PMID 21310195]; IL2 (IntAct) [PMID 23543754]; ILF2 (BioGRID) [PMID 30804502]; ILF3 (BioGRID) [PMID 30804502]; ILVBL (BioGRID) [PMID 30804502]; IMPDH2 (BioGRID) [PMID 34079125]; ING1 (BioGRID) [PMID 30804502]; ING2 (BioGRID) [PMID 30804502]; ING3 (BioGRID) [PMID 30804502]; ING4 (BioGRID) [PMID 30804502]; ING5 (BioGRID) [PMID 30804502]; INIP (BioGRID) [PMID 30804502]; INO80 (IntAct/BioGRID) [PMID 19014934, 27248496, 29643506, 30804502]; INO80B (IntAct) [PMID 29643506]; INO80B-WBP1 (BioGRID) [PMID 30804502]; INO80C (BioGRID) [PMID 30804502]; INO80D (BioGRID) [PMID 30804502]; INO80E (BioGRID) [PMID 30804502]; INTS1 (BioGRID) [PMID 27248496, 30804502]; INTS10 (BioGRID) [PMID 30804502]; INTS11 (BioGRID) [PMID 30804502]; INTS12 (BioGRID) [PMID 30804502]; INTS13 (BioGRID) [PMID 30804502]; INTS14 (BioGRID) [PMID 27248496, 30804502]; INTS2 (BioGRID) [PMID 30804502].
H4C13 interacts with INTS3 (BioGRID) [PMID 30804502]; INTS4 (BioGRID) [PMID 30804502]; INTS5 (BioGRID) [PMID 30804502]; INTS6 (BioGRID) [PMID 30804502]; INTS7 (BioGRID) [PMID 30804502]; INTS9 (BioGRID) [PMID 30804502]; IPO4 (IntAct/BioGRID) [PMID 28514442, 33961781, 35831314]; IPO5 (BioGRID) [PMID 27248496]; IPO8 (BIND) [PMID 15616580]; IPO9 (IntAct) [PMID 24463511]; IQANK1 (IntAct) [PMID 24502978]; ISG20L2 (BioGRID) [PMID 30804502]; ISY1 (BioGRID) [PMID 30804502]; ITFG1 (BioGRID) [PMID 25437307]; ITGA4 (BioGRID) [PMID 22623428]; ITPR3 (BIND/BioGRID) [PMID 15688035, 30804502]; ITSN1 (BIND) [PMID 15345777]; IVL (IntAct) [PMID 26763441]; IWS1 (BioGRID) [PMID 30804502]; JADE1 (BioGRID) [PMID 29382722]; JADE3 (BioGRID) [PMID 30804502]; JAZF1 (BioGRID) [PMID 30804502]; JDP2 (BioGRID) [PMID 30804502]; JMJD1C (BioGRID) [PMID 30804502]; JMJD4 (IntAct) [PMID 24360279].
H4C13 interacts with JMJD6 (BioGRID) [PMID 22863883, 29373688]; JPH2 (IntAct/BioGRID) [PMID 30021884]; JRKL (BioGRID) [PMID 30804502]; JUN (IntAct/BioGRID) [PMID 25609649, 30804502]; JUNB (BioGRID) [PMID 30804502]; JUND (BioGRID) [PMID 30804502]; KANSL1 (BioGRID) [PMID 30804502]; KANSL2 (BioGRID) [PMID 30804502]; KANSL3 (BioGRID) [PMID 30804502]; KARS1 (BioGRID) [PMID 30804502]; KAT14 (BioGRID) [PMID 19103755, 30804502, 30890647]; KAT2A (BioGRID) [PMID 8684459, 14752096, 16096645, 16287840, 18206973, 30804502]; KAT2B (BIND/BioGRID) [PMID 8684459, 10777601, 10891493, 10958685, 11163245, 11818576 and 11 more]; KAT5 (IntAct/BioGRID) [PMID 10966108, 15005629, 16287840, 16844118, 19783983, 20351180 and 8 more]; KAT6A (BioGRID) [PMID 11742995, 17925393, 23431171, 26625199, 30804502, 36180891]; KAT7 (BioGRID) [PMID 15963510, 19393168, 20129055, 26625199, 27248496, 29382722 and 1 more]; KAT8 (BioGRID) [PMID 16227571, 19766566, 23415232, 30804502]; KCNAB1 (BIND) [PMID 15688037]; KCNJ15 (BIND) [PMID 15345777]; KDM1A (BioGRID) [PMID 30804502, 34079125]; KDM1B (BioGRID) [PMID 30804502]; KDM2A (IntAct/BioGRID) [PMID 24981860, 30804502]; KDM2B (BioGRID) [PMID 30804502]; KDM4A (IntAct/BioGRID) [PMID 16415788, 17190600, 22373579]; KDM4B (IntAct) [PMID 22373579].
H4C13 interacts with KDM5A (BioGRID) [PMID 30804502]; KDM6A (BioGRID) [PMID 30804502]; KHDRBS1 (BioGRID) [PMID 30804502]; KIF11 (BioGRID) [PMID 27248496]; KIF14 (BioGRID) [PMID 31586073]; KIF18B (BioGRID) [PMID 27248496, 30804502]; KIF20A (BioGRID) [PMID 30804502, 31586073]; KIF22 (BioGRID) [PMID 30804502]; KIF23 (BioGRID) [PMID 30804502, 31586073]; KIF2C (BioGRID) [PMID 30804502]; KIF3A (IntAct) [PMID 30021884]; KIF4A (BioGRID) [PMID 27248496, 30804502]; KLF13 (BioGRID) [PMID 30804502]; KLF16 (BioGRID) [PMID 30804502]; KLF4 (BioGRID) [PMID 30804502]; KLF5 (BioGRID) [PMID 30804502]; KLHL20 (BioGRID) [PMID 33961781]; KMT2A (BioGRID) [PMID 16878130, 20452361, 27248496, 30804502]; KMT2B (BioGRID) [PMID 30804502]; KMT2C (BioGRID) [PMID 30604749, 30804502, 31127101]; KMT2D (BioGRID) [PMID 30604749, 30804502, 31127101]; KMT5A (IntAct/BioGRID) [PMID 12121615, 15933069, 15933070, 15964846, 18418072, 18512960 and 3 more]; KMT5B (BioGRID) [PMID 15145825]; KMT5C (BioGRID) [PMID 15145825]; KNOP1 (BioGRID) [PMID 30804502].
H4C13 interacts with KPNA2 (BioGRID) [PMID 30804502]; KPNA4 (IntAct) [PMID 22810585]; KPNA5 (IntAct) [PMID 22810585]; KPNB1 (BioGRID) [PMID 30804502]; KRR1 (BioGRID) [PMID 33961781]; KRT17 (BioGRID) [PMID 29859926]; KRT18 (BioGRID) [PMID 27248496, 30804502]; KRT19 (BioGRID) [PMID 27248496]; KRT6B (BIND) [PMID 15616580]; KRT8 (BIND/BioGRID) [PMID 15616580, 27248496]; KRTAP6-3 (BIND) [PMID 15345777]; KTN1 (BioGRID) [PMID 30804502]; L3MBTL1 (IntAct/BioGRID) [PMID 16415788, 17540172, 18026117]; L3MBTL2 (BioGRID) [PMID 20385135, 21596310, 24369422, 30804502]; L3MBTL3 (BioGRID) [PMID 30804502]; LAMA4 (BIND) [PMID 15688035]; LARP1B (IntAct/BioGRID) [PMID 30021884]; LARP7 (BioGRID) [PMID 26725010, 29845934]; LARS1 (BioGRID) [PMID 27248496]; LAS1L (BioGRID) [PMID 30804502]; LATS1 (BioGRID) [PMID 35941108]; LBR (BioGRID) [PMID 22052904, 30804502]; LCA5L (BIND) [PMID 15345777]; LCOR (BioGRID) [PMID 30804502]; LDLR (BioGRID) [PMID 30804502].
H4C13 interacts with LEMD2 (BioGRID) [PMID 30804502]; LEMD3 (BioGRID) [PMID 30804502]; LEO1 (BioGRID) [PMID 30804502]; LGALS9 (BioGRID) [PMID 31995728]; LIG3 (BioGRID) [PMID 27248496, 30804502]; LIN37 (IntAct/BioGRID) [PMID 17531812, 30804502]; LIN52 (BioGRID) [PMID 30804502]; LIN54 (IntAct/BioGRID) [PMID 17531812, 30804502]; LIN9 (BioGRID) [PMID 30804502]; LINC00479 (BIND) [PMID 15345777]; LLPH (BioGRID) [PMID 30804502]; LMNA (BioGRID) [PMID 25948554, 27248496, 30419336, 30804502]; LMNB1 (BioGRID) [PMID 30804502, 35271311]; LMNB2 (BioGRID) [PMID 30804502]; LMO3 (IntAct) [PMID 32814053]; LMO7 (BioGRID) [PMID 30804502]; LOXL2 (BioGRID) [PMID 31409639]; LRBA (BIND) [PMID 15616580]; LRIF1 (BioGRID) [PMID 30804502]; LRPPRC (IntAct/BioGRID) [PMID 24502978, 27248496]; LRRC59 (BioGRID) [PMID 30804502]; LRRK2 (IntAct) [PMID 31046837]; LRWD1 (BioGRID) [PMID 20850016, 27248496, 30804502]; LSM2 (BioGRID) [PMID 30804502]; LSM3 (BioGRID) [PMID 30804502].
H4C13 interacts with LSM4 (BioGRID) [PMID 30804502]; LSM5 (BioGRID) [PMID 30804502]; LSM6 (BioGRID) [PMID 30804502]; LSM7 (BioGRID) [PMID 30804502]; LTF (BIND) [PMID 15688037]; LUC7L (BioGRID) [PMID 30804502]; LUC7L2 (BioGRID) [PMID 30804502]; LUC7L3 (BioGRID) [PMID 30804502]; LUZP4 (BioGRID) [PMID 25662211]; LYAR (BioGRID) [PMID 30804502]; MACO1 (BioGRID) [PMID 30804502]; MACROH2A1 (BIND/IntAct/BioGRID) [PMID 16107708, 24502978, 25417162, 27248496, 33961781]; MACROH2A2 (BioGRID) [PMID 33961781]; MAFF (BioGRID) [PMID 30804502]; MAFG (BioGRID) [PMID 30804502]; MAFK (BioGRID) [PMID 30804502]; MAGOH (IntAct/BioGRID) [PMID 23084401]; MAGOHB (BioGRID) [PMID 30804502]; MAGT1 (BioGRID) [PMID 30804502]; MALAT1 (BioGRID) [PMID 28973437]; MANF (BIND) [PMID 15688037]; MAP1B (BioGRID) [PMID 27248496]; MAP3K1 (IntAct) [PMID 14743216]; MAP3K3 (IntAct) [PMID 14743216]; MAP3K7 (BIND/IntAct) [PMID 14743216, 15688035].
H4C13 interacts with MAP4K4 (BioGRID) [PMID 35271311]; MAP7 (BioGRID) [PMID 30804502]; MAP7D1 (BioGRID) [PMID 30804502]; MAP7D3 (BioGRID) [PMID 30804502]; MAPK1 (BioGRID) [PMID 19847302]; MAPK3 (BioGRID) [PMID 19847302]; MAPKAPK3 (BIND) [PMID 15688037]; MAPT (IntAct) [PMID 35063084]; MARS1 (BIND) [PMID 15616580]; MATR3 (BioGRID) [PMID 30804502]; MAU2 (BioGRID) [PMID 30804502]; MAX (BioGRID) [PMID 30804502]; MAZ (BioGRID) [PMID 30804502]; MBD1 (BioGRID) [PMID 30804502]; MBD2 (BioGRID) [PMID 30804502]; MBD3 (BioGRID) [PMID 30804502]; MBD4 (BioGRID) [PMID 30804502]; MBD5 (BioGRID) [PMID 36180891]; MBD6 (BioGRID) [PMID 36180891]; MBIP (BioGRID) [PMID 30804502]; MBTD1 (IntAct/BioGRID) [PMID 27153538, 30804502]; MCCC1 (BioGRID) [PMID 30804502]; MCCC2 (BioGRID) [PMID 30804502]; MCM10 (BioGRID) [PMID 35271311]; MCM2 (IntAct/DIP/BioGRID) [PMID 19862764, 25963833, 26167883, 27248496, 28514442, 33961781].
H4C13 interacts with MCM3 (IntAct/BioGRID) [PMID 19862764]; MCM4 (IntAct/BioGRID) [PMID 19862764, 27248496, 28514442, 33961781]; MCM5 (IntAct/BioGRID) [PMID 19862764, 25963833]; MCM6 (IntAct/BioGRID) [PMID 19862764, 27248496, 28514442, 33961781]; MCM7 (IntAct/BioGRID) [PMID 19862764, 27248496, 28514442, 33961781]; MCPH1 (BioGRID) [PMID 30804502]; MCRS1 (BioGRID) [PMID 30804502]; MDC1 (BioGRID) [PMID 27248496, 30804502]; MDFI (BIND) [PMID 15688035]; MDM2 (BIND) [PMID 15546622, 15616580]; MDN1 (BioGRID) [PMID 27248496, 30804502]; ME1 (BIND) [PMID 15688035]; MEAF6 (BioGRID) [PMID 30804502]; MECOM (BioGRID) [PMID 23858473, 30804502]; MECP2 (BioGRID) [PMID 21278419, 30804502]; MED1 (BioGRID) [PMID 27248496, 30804502]; MED10 (BioGRID) [PMID 30804502]; MED13 (BIND) [PMID 15616580]; MED17 (BioGRID) [PMID 30804502]; MED29 (BioGRID) [PMID 30804502]; MED4 (BioGRID) [PMID 30804502]; MED6 (BioGRID) [PMID 30804502]; MED9 (BioGRID) [PMID 30804502]; MEN1 (BioGRID) [PMID 14992727, 30804502]; MEPCE (BioGRID) [PMID 29845934].
H4C13 interacts with METAP2 (BIND) [PMID 15616580]; METTL1 (DIP) [PMID 26751069]; METTL14 (IntAct/BioGRID) [PMID 29507755]; METTL3 (IntAct/BioGRID) [PMID 29507755]; MFAP1 (BioGRID) [PMID 30804502]; MGA (BioGRID) [PMID 30804502]; MGMT (BIND/BioGRID) [PMID 15765097, 16226712]; MICALL2 (BioGRID) [PMID 36307841]; MIDEAS (BioGRID) [PMID 30804502]; MIER1 (BioGRID) [PMID 30804502]; MIF (BioGRID) [PMID 27248496]; MIS18A (BIND) [PMID 15345777]; MISP (BioGRID) [PMID 30804502]; MITF (BioGRID) [PMID 30804502]; MKI67 (BioGRID) [PMID 30804502]; MKRN2 (BIND) [PMID 15688037]; MLH1 (BIND) [PMID 15688037]; MLLT1 (BioGRID) [PMID 25921070, 30804502]; MLX (BioGRID) [PMID 30804502]; MLXIP (BioGRID) [PMID 30804502]; MLXIPL (BioGRID) [PMID 30804502]; MME (BIND) [PMID 15688037]; MMS22L (IntAct/BioGRID) [PMID 28514442, 33961781]; MNT (BioGRID) [PMID 30804502]; MOGS (BioGRID) [PMID 30804502].
H4C13 interacts with MORF4L1 (BioGRID) [PMID 30804502]; MORF4L2 (BioGRID) [PMID 30804502]; MPG (BioGRID) [PMID 30804502]; MPHOSPH8 (BioGRID) [PMID 30804502, 35831314]; MRE11 (BioGRID) [PMID 27248496, 30804502, 32966758]; MRGBP (BioGRID) [PMID 30804502]; MRPS14 (BioGRID) [PMID 33961781]; MSANTD3 (BioGRID) [PMID 30804502]; MSH2 (BioGRID) [PMID 30804502]; MSH3 (BioGRID) [PMID 27248496, 30804502]; MSL1 (BioGRID) [PMID 30804502]; MSL2 (BioGRID) [PMID 21726816, 30804502]; MSL3 (BioGRID) [PMID 16227571, 20943666, 30804502]; MTA1 (IntAct/BioGRID) [PMID 26028330, 30804502]; MTA2 (IntAct/BioGRID) [PMID 21983900, 27248496, 30804502]; MTDH (BioGRID) [PMID 30804502]; MTF1 (BioGRID) [PMID 28416769]; MTF2 (BioGRID) [PMID 30804502]; MTNAP1 (BioGRID) [PMID 30804502]; MTO1 (BIND) [PMID 15688035]; MTREX (BioGRID) [PMID 30804502]; MTUS1 (BIND) [PMID 15765097]; MUS81 (BioGRID) [PMID 30804502]; MVP (BioGRID) [PMID 33961781]; MXD4 (BioGRID) [PMID 30804502].
H4C13 interacts with MXI1 (BioGRID) [PMID 30804502]; MYB (BioGRID) [PMID 29954426]; MYBBP1A (BioGRID) [PMID 27248496, 30804502]; MYBL2 (BioGRID) [PMID 30804502]; MYC (BIND/IntAct/BioGRID) [PMID 15765097, 23079660, 29467282, 30804502, 35013218, 36424410]; MYCN (BioGRID) [PMID 35013218]; MYH10 (BioGRID) [PMID 27248496]; MYH8 (IntAct/BioGRID) [PMID 28514442]; MYH9 (BioGRID) [PMID 30804502]; MYL6 (BioGRID) [PMID 30804502]; MYLK (BIND) [PMID 15765097]; MYLK2 (IntAct/BioGRID) [PMID 31980649]; MYO1E (BioGRID) [PMID 35271311]; MYPOP (BioGRID) [PMID 30804502]; NAA40 (IntAct/DIP/BioGRID) [PMID 25619998, 30804502, 33916271]; NAB2 (BIND) [PMID 15616580]; NAIF1 (BioGRID) [PMID 30804502]; NAP1L1 (IntAct/BioGRID) [PMID 24463511, 24502978, 27248496, 30902546]; NAP1L4 (BioGRID) [PMID 9325046, 27248496]; NAPSA (BioGRID) [PMID 30804502]; NASP (IntAct/BioGRID) [PMID 19862764, 20167597, 28514442, 29104064, 33961781, 34786730 and 1 more]; NAT10 (BioGRID) [PMID 30804502]; NBN (BioGRID) [PMID 30804502]; NCAM2 (BIND) [PMID 15345777]; NCAPD3 (BioGRID) [PMID 30804502].
H4C13 interacts with NCAPH (BioGRID) [PMID 27248496]; NCAPH2 (BioGRID) [PMID 30804502]; NCBP2 (IntAct/BioGRID) [PMID 30804502, 32960270]; NCBP2AS2 (BioGRID) [PMID 30804502]; NCBP3 (IntAct/BioGRID) [PMID 32960270, 34079125]; NCK1 (BioGRID) [PMID 35271311]; NCL (BioGRID) [PMID 30804502, 35831314]; NCLN (BioGRID) [PMID 30804502]; NCOA2 (BioGRID) [PMID 14747462]; NCOA3 (BioGRID) [PMID 11163245, 14747462]; NCOA4 (BIND) [PMID 15870692]; NCOA5 (BioGRID) [PMID 30804502]; NCOA6 (BioGRID) [PMID 30804502]; NCOR1 (BioGRID) [PMID 15832170, 30804502]; NCOR2 (BIND/BioGRID) [PMID 12840002, 15616580, 15832170, 30804502]; NDC1 (BioGRID) [PMID 30804502]; NDN (BioGRID) [PMID 32529326]; NDUFA5 (BioGRID) [PMID 30804502]; NDUFB10 (BioGRID) [PMID 30804502]; NDUFS6 (BioGRID) [PMID 30804502]; NDUFS8 (BioGRID) [PMID 30804502]; NEB (IntAct/BioGRID) [PMID 30021884]; NECAP1 (BioGRID) [PMID 35271311]; NEK1 (BIND) [PMID 15616580]; NEK2 (BioGRID) [PMID 29863498].
H4C13 interacts with NEMP1 (BioGRID) [PMID 30804502]; NFE2L2 (BioGRID) [PMID 30804502]; NFIA (BioGRID) [PMID 30804502]; NFIB (BioGRID) [PMID 30804502]; NFIC (BioGRID) [PMID 30804502]; NFIL3 (BioGRID) [PMID 30804502]; NFIX (BioGRID) [PMID 30804502]; NFKB1 (IntAct) [PMID 25609649]; NFKBIL1 (BioGRID) [PMID 30804502]; NFRKB (BioGRID) [PMID 30804502]; NFX1 (BioGRID) [PMID 17267499]; NFXL1 (BioGRID) [PMID 30804502]; NGDN (BioGRID) [PMID 30804502]; NHP2 (BioGRID) [PMID 30804502]; NIFK (BioGRID) [PMID 30804502]; NINL (BioGRID) [PMID 28718761]; NIP7 (BioGRID) [PMID 30804502]; NIPBL (BioGRID) [PMID 30804502]; NKRF (BioGRID) [PMID 30804502]; NKTR (BioGRID) [PMID 30804502]; NKX2-1 (BioGRID) [PMID 28192407]; NLGN1 (IntAct) [PMID 24502978]; NME2 (BioGRID) [PMID 27248496]; NOC2L (BioGRID) [PMID 16322561, 30804502]; NOL10 (BioGRID) [PMID 30804502].
H4C13 interacts with NOL11 (BioGRID) [PMID 30804502]; NOL7 (BioGRID) [PMID 30804502]; NOL8 (BioGRID) [PMID 30804502]; NOL9 (BioGRID) [PMID 30804502]; NOLC1 (IntAct/BioGRID) [PMID 24502978, 30804502]; NOM1 (BioGRID) [PMID 30804502]; NONO (BioGRID) [PMID 30804502]; NOP10 (BioGRID) [PMID 30804502]; NOP16 (BioGRID) [PMID 30804502]; NOP2 (BioGRID) [PMID 30804502]; NOP56 (BioGRID) [PMID 27248496, 30804502]; NOP58 (BioGRID) [PMID 27248496, 30804502]; NOP9 (BioGRID) [PMID 30804502]; NPAT (IntAct/BioGRID) [PMID 28514442, 33961781]; NPM1 (IntAct/BioGRID) [PMID 16107701, 19862764, 20080577, 24502978, 29104064, 30804502 and 2 more]; NPM3 (BioGRID) [PMID 30804502]; NR2C2 (BioGRID) [PMID 30463901, 30804502]; NR2F1 (BioGRID) [PMID 30804502]; NR3C1 (BioGRID) [PMID 35124280]; NR4A1 (BioGRID) [PMID 30804502]; NRIP1 (BIND) [PMID 15345777]; NSD1 (BioGRID) [PMID 21806967, 24412544, 25494638, 30804502]; NSD2 (BioGRID) [PMID 25494638, 30804502, 31248990]; NSD3 (BioGRID) [PMID 25494638, 30804502]; NSUN5P2 (IntAct) [PMID 24502978].
H4C13 interacts with NTHL1 (BioGRID) [PMID 30804502]; NTRK1 (BIND/BioGRID) [PMID 15870692, 25921289]; NTS (BIND) [PMID 15616580]; NUCKS1 (BioGRID) [PMID 35271311]; NUDCD2 (BioGRID) [PMID 32665550]; NUDT21 (BioGRID) [PMID 30804502]; NUMA1 (BioGRID) [PMID 27248496, 30804502, 35271311]; NUP107 (BioGRID) [PMID 30804502]; NUP133 (BioGRID) [PMID 30804502]; NUP153 (BioGRID) [PMID 27248496, 30804502]; NUP188 (BioGRID) [PMID 30804502]; NUP205 (IntAct) [PMID 24502978]; NUP214 (BioGRID) [PMID 30804502]; NUP43 (BioGRID) [PMID 30804502, 37689310]; NUP50 (BioGRID) [PMID 30804502]; NUP62 (BioGRID) [PMID 30804502]; NUP88 (BioGRID) [PMID 30804502]; NUP93 (BioGRID) [PMID 30804502]; NUP98 (BioGRID) [PMID 30804502]; NUPR1 (BioGRID) [PMID 32780723]; NUSAP1 (BioGRID) [PMID 30804502]; NXF1 (BioGRID) [PMID 30804502]; OBSL1 (BioGRID) [PMID 24711643]; OGT (BioGRID) [PMID 30804502]; ONECUT2 (BioGRID) [PMID 30804502].
H4C13 interacts with ORC1 (IntAct/BioGRID) [PMID 22398447, 30804502, 31160578, 34581668]; ORC2 (BioGRID) [PMID 20850016, 30804502]; ORC3 (BioGRID) [PMID 20850016, 27248496, 30804502]; ORC4 (BioGRID) [PMID 20850016]; ORC5 (BioGRID) [PMID 20850016, 30804502]; OSBP (BioGRID) [PMID 22863883]; OSBPL3 (BioGRID) [PMID 30804502]; OSTM1 (BIND) [PMID 15688035]; OTX1 (BioGRID) [PMID 30804502]; OVOL2 (BioGRID) [PMID 35896951]; PABPC1 (BioGRID) [PMID 35831314]; PABPC4 (BioGRID) [PMID 27248496]; PABPN1 (BioGRID) [PMID 30804502]; PADI4 (BIND) [PMID 15345777]; PAF1 (BioGRID) [PMID 30804502]; PAGE5 (BioGRID) [PMID 33961781]; PAGR1 (BioGRID) [PMID 30804502]; PAK1 (BIND/BioGRID) [PMID 15864311]; PAK2 (BioGRID) [PMID 21724829]; PALB2 (BioGRID) [PMID 30804502, 32041954]; PAM16 (BioGRID) [PMID 30804502]; PAN2 (BioGRID) [PMID 23398456]; PARP1 (IntAct/BioGRID) [PMID 19470756, 20525793, 24463511, 27248496, 30804502, 33961781 and 2 more]; PARP10 (BIND/BioGRID) [PMID 15674325]; PARP2 (BioGRID) [PMID 27248496, 30804502, 33961781].
H4C13 interacts with PATZ1 (BioGRID) [PMID 30804502]; PAX6 (BioGRID) [PMID 30804502]; PAXBP1 (BIND/BioGRID) [PMID 15345777, 30804502]; PAXIP1 (BioGRID) [PMID 30804502]; PBK (BIND) [PMID 15765097]; PBRM1 (BioGRID) [PMID 20368734, 27248496, 30804502]; PC (BioGRID) [PMID 30804502]; PCBP1 (BioGRID) [PMID 30804502]; PCBP2 (BioGRID) [PMID 30804502]; PCCA (BioGRID) [PMID 30804502]; PCGF1 (BioGRID) [PMID 30804502]; PCGF6 (BioGRID) [PMID 30804502]; PCNA (DIP/BioGRID) [PMID 26751069, 27248496]; PDCD11 (BioGRID) [PMID 30804502]; PDE10A (BIND) [PMID 15688035]; PDGFC (BIND) [PMID 15616580]; PDS5A (BioGRID) [PMID 27248496, 30804502]; PDS5B (BioGRID) [PMID 27248496]; PELP1 (BioGRID) [PMID 15456770, 30804502]; PENK (BIND) [PMID 15765097]; PES1 (BioGRID) [PMID 27248496]; PEX11B (BioGRID) [PMID 30804502]; PFDN5 (BIND) [PMID 15616580]; PGAM5 (BioGRID) [PMID 30804502]; PGR (BIND) [PMID 15019994].
H4C13 interacts with PHB1 (BioGRID) [PMID 27025967, 30804502]; PHC2 (BioGRID) [PMID 30804502]; PHC3 (BioGRID) [PMID 30804502]; PHF1 (BioGRID) [PMID 29846670]; PHF12 (BioGRID) [PMID 30804502]; PHF14 (BioGRID) [PMID 27248496, 30804502]; PHF2 (BioGRID) [PMID 30804502]; PHF20 (IntAct/BioGRID) [PMID 16415788, 22449972, 30804502]; PHF20L1 (IntAct) [PMID 16415788]; PHF21A (BioGRID) [PMID 30804502]; PHF3 (BioGRID) [PMID 30804502]; PHF5A (BioGRID) [PMID 30804502]; PHF6 (BioGRID) [PMID 27248496]; PHF8 (BioGRID) [PMID 20622853, 30804502]; PHGDH (BioGRID) [PMID 36147463]; PHIP (BioGRID) [PMID 29089422]; PHRF1 (BioGRID) [PMID 30804502]; PIGR (BioGRID) [PMID 34638806]; PIH1D1 (BioGRID) [PMID 28515276]; PINK1 (BioGRID) [PMID 31300519]; PITX1 (BioGRID) [PMID 30804502]; PKD2 (BIND) [PMID 15616580]; PKP3 (BioGRID) [PMID 30804502]; PLEKHA4 (BioGRID) [PMID 31091453]; PLRG1 (BioGRID) [PMID 27248496, 30804502].
H4C13 interacts with PML (BioGRID) [PMID 17239008]; PNISR (BioGRID) [PMID 30804502]; PNKP (BioGRID) [PMID 27248496, 30804502]; PNN (BioGRID) [PMID 30804502]; POGZ (BioGRID) [PMID 27248496, 30804502]; POLA1 (BioGRID) [PMID 30104407]; POLB (BioGRID) [PMID 30804502]; POLDIP3 (BioGRID) [PMID 27248496, 30804502]; POLE3 (BioGRID) [PMID 30804502]; POLR1A (BioGRID) [PMID 27248496]; POLR1C (BioGRID) [PMID 30804502]; POLR1E (BioGRID) [PMID 30804502]; POLR1G (BioGRID) [PMID 30804502]; POLR2A (BioGRID) [PMID 30804502, 35831314]; POLR2B (BioGRID) [PMID 30804502]; POLR2C (BioGRID) [PMID 30804502]; POLR2D (BioGRID) [PMID 30804502, 35271311]; POLR2E (BioGRID) [PMID 30804502]; POLR2F (BioGRID) [PMID 30804502]; POLR2H (BioGRID) [PMID 30804502]; POLR2I (BioGRID) [PMID 30804502]; POLR2K (BioGRID) [PMID 30804502]; POLR2L (BioGRID) [PMID 30804502]; POLR3E (BioGRID) [PMID 30804502]; POM121C (BioGRID) [PMID 30804502].
H4C13 interacts with POP1 (BioGRID) [PMID 27248496, 30804502]; POPDC2 (BIND) [PMID 15688037]; POT1 (BioGRID) [PMID 30804502]; PPAN (BioGRID) [PMID 27248496]; PPHLN1 (BioGRID) [PMID 30804502]; PPIG (BioGRID) [PMID 30804502]; PPIH (BioGRID) [PMID 30804502]; PPIL4 (IntAct) [PMID 30021884]; PPM1G (BioGRID) [PMID 22863883]; PPM1H (IntAct) [PMID 31663853]; PPP1CA (BioGRID) [PMID 30804502]; PPP1CB (BioGRID) [PMID 27248496, 30804502]; PPP1CC (BioGRID) [PMID 30344098, 30804502]; PPP1R10 (BioGRID) [PMID 30804502]; PPP2R1A (BioGRID) [PMID 27248496, 30804502]; PPTC7 (BioGRID) [PMID 33961781]; PQBP1 (BioGRID) [PMID 30804502]; PRAME (IntAct/BioGRID) [PMID 23460923]; PRC1 (BioGRID) [PMID 30804502, 31586073]; PRDM11 (BioGRID) [PMID 30804502]; PRDM13 (IntAct/BioGRID) [PMID 24981860]; PRDM2 (BIND/BioGRID) [PMID 15765097, 30804502]; PRDX3 (BioGRID) [PMID 27248496]; PREB (BioGRID) [PMID 30804502]; PRICKLE4 (BIND) [PMID 15688035].
H4C13 interacts with PRKAB2 (IntAct) [PMID 24625528]; PRKACB (BioGRID) [PMID 34244791]; PRKAR2A (BioGRID) [PMID 27248496]; PRKCA (IntAct) [PMID 32814053]; PRKCB (IntAct/BioGRID) [PMID 31980649]; PRKDC (IntAct/BioGRID) [PMID 24463511, 24502978, 27248496, 30804502]; PRKN (BioGRID) [PMID 24244333, 32929329, 35256949, 35509820]; PRMT1 (IntAct/DIP/BioGRID) [PMID 11387442, 12704081, 15911693, 17043108, 17264152, 17426288 and 5 more]; PRMT3 (BioGRID) [PMID 22863883]; PRMT5 (IntAct/DIP/BioGRID) [PMID 14559996, 15485929, 15670829, 18404153, 20951943, 23071334 and 4 more]; PRMT6 (BioGRID) [PMID 18079182, 23349634]; PRMT7 (BioGRID) [PMID 17048991]; PRMT8 (BioGRID) [PMID 16051612, 17925405]; PRP4K (BioGRID) [PMID 27248496, 30804502]; PRPF19 (BioGRID) [PMID 30804502]; PRPF3 (BioGRID) [PMID 27248496, 30804502]; PRPF31 (BioGRID) [PMID 27248496, 30804502]; PRPF38A (BioGRID) [PMID 30804502]; PRPF4 (BioGRID) [PMID 30804502]; PRPF40A (BioGRID) [PMID 30804502]; PRPF6 (BioGRID) [PMID 27248496, 30804502]; PRPF8 (BioGRID) [PMID 28515276, 30804502]; PRR12 (BioGRID) [PMID 30804502]; PRSS21 (BioGRID) [PMID 30804502]; PSCA (BIND) [PMID 15765097].
H4C13 interacts with PSIP1 (BioGRID) [PMID 30804502]; PSME4 (IntAct/BioGRID) [PMID 23706739, 32447347]; PSMG1 (BIND) [PMID 15345777]; PTBP1 (BioGRID) [PMID 30804502]; PTCD3 (BioGRID) [PMID 35831314]; PTPN13 (BIND) [PMID 15616580]; PTPN6 (BioGRID) [PMID 35938192]; PTPRF (IntAct/BioGRID) [PMID 30021884]; PTPRG (BIND) [PMID 15688037]; PTRH2 (BioGRID) [PMID 30804502]; PURA (BioGRID) [PMID 27248496]; PURB (BioGRID) [PMID 27248496]; PVT1 (BIND) [PMID 15765097]; PWP2 (IntAct) [PMID 24502978]; PWWP2A (BioGRID) [PMID 30804502]; PXK (BIND) [PMID 15688037]; PXN (BIND) [PMID 15163412]; PYHIN1 (IntAct/BioGRID) [PMID 25665578]; QARS1 (BioGRID) [PMID 27248496]; QSER1 (BioGRID) [PMID 30804502]; RAB1A (IntAct) [PMID 24502978]; RAB3B (BioGRID) [PMID 34079125]; RABL3 (BioGRID) [PMID 30804502]; RACGAP1 (BioGRID) [PMID 27248496, 30804502]; RACK1 (BioGRID) [PMID 20410295].
H4C13 interacts with RAD18 (BioGRID) [PMID 30804502, 31076518]; RAD21 (BioGRID) [PMID 22145905, 27248496, 30804502]; RAD23A (BioGRID) [PMID 32209475]; RAD23B (BioGRID) [PMID 27248496, 30804502]; RAD50 (BioGRID) [PMID 30804502]; RAD51B (BIND/IntAct) [PMID 14595808]; RAE1 (BioGRID) [PMID 30804502]; RAG1 (BioGRID) [PMID 20122409]; RAI1 (BioGRID) [PMID 27248496, 30804502]; RALBP1 (IntAct/BioGRID) [PMID 31980649]; RALY (IntAct/BioGRID) [PMID 24502978, 30804502]; RALYL (IntAct) [PMID 24502978]; RAN (IntAct/BioGRID) [PMID 30021884, 30804502]; RANBP2 (BioGRID) [PMID 27248496, 30804502]; RANGAP1 (BioGRID) [PMID 27248496, 30804502]; RAPGEF2 (BioGRID) [PMID 25332235]; RARA (BioGRID) [PMID 16107701, 20080577, 29104064, 30804502, 34079125, 35831314]; RARB (BIND) [PMID 15688037]; RASAL1 (BIND) [PMID 15616580]; RAVER1 (BioGRID) [PMID 30804502]; RB1 (IntAct/BioGRID) [PMID 19249677]; RBBP4 (BIND/IntAct/BioGRID) [PMID 8858152, 9427644, 12628926, 19862764, 23178455, 24920672 and 7 more]; RBBP5 (BioGRID) [PMID 27248496, 30804502]; RBBP6 (BioGRID) [PMID 30804502]; RBBP7 (IntAct/DIP/BioGRID) [PMID 9427644, 18571423, 19862764, 20953179, 28514442, 29104064 and 2 more].
H4C13 interacts with RBBP8 (BioGRID) [PMID 31636387]; RBFOX2 (BioGRID) [PMID 30804502]; RBM10 (BioGRID) [PMID 27248496, 30804502]; RBM14 (BioGRID) [PMID 30804502]; RBM15 (BioGRID) [PMID 30804502]; RBM15B (BioGRID) [PMID 30804502]; RBM17 (BioGRID) [PMID 30804502]; RBM22 (BioGRID) [PMID 30804502]; RBM25 (BioGRID) [PMID 30804502]; RBM27 (BioGRID) [PMID 30804502]; RBM28 (BioGRID) [PMID 30804502]; RBM3 (BioGRID) [PMID 30804502]; RBM39 (BioGRID) [PMID 28302793, 30804502]; RBM4 (BioGRID) [PMID 30804502]; RBM42 (BioGRID) [PMID 30804502]; RBM45 (IntAct/BioGRID) [PMID 26979993]; RBM5 (BioGRID) [PMID 30804502]; RBM7 (BioGRID) [PMID 30804502]; RBM8A (BioGRID) [PMID 30804502]; RBMS3 (BIND) [PMID 15688037]; RBMX (BioGRID) [PMID 30804502]; RBMX2 (BioGRID) [PMID 30804502]; RBPJ (BioGRID) [PMID 30804502]; RBSN (BIND) [PMID 15688037]; RBX1 (BioGRID) [PMID 22863883, 30349055, 30804502].
H4C13 interacts with RC3H1 (BioGRID) [PMID 30209976]; RC3H2 (BioGRID) [PMID 30209976]; RCC1 (IntAct/BioGRID) [PMID 20347844, 30021884, 30804502]; RCC2 (BioGRID) [PMID 30804502]; RCHY1 (BioGRID) [PMID 34091597]; RCOR1 (BioGRID) [PMID 30804502]; RCOR3 (BioGRID) [PMID 30804502]; RECQL4 (BioGRID) [PMID 29229926]; RECQL5 (BioGRID) [PMID 30804502]; REEP4 (BioGRID) [PMID 30804502]; REEP5 (BioGRID) [PMID 34079125]; REST (BioGRID) [PMID 27976729, 30804502]; RFC1 (BIND/BioGRID) [PMID 15616580, 27248496, 30804502]; RFC2 (BioGRID) [PMID 27248496, 30804502]; RFC3 (BioGRID) [PMID 27248496, 30804502]; RFC4 (BioGRID) [PMID 27248496, 30804502]; RFC5 (BioGRID) [PMID 27248496, 30804502]; RFWD3 (BioGRID) [PMID 30804502]; RFX5 (BioGRID) [PMID 30804502]; RFX7 (BioGRID) [PMID 30804502]; RFXANK (BioGRID) [PMID 30804502]; RFXAP (BioGRID) [PMID 30804502]; RGPD3 (BioGRID) [PMID 30804502]; RIC1 (IntAct) [PMID 24502978]; RIF1 (BioGRID) [PMID 27248496, 30804502].